# nephrotic syndrome type 18

Organism: Mus musculus
Source: Alliance of Genome Resources disease annotations
Evidence codes: IEA electronic annotation

A familial nephrotic syndrome that has material basis in by homozygous or compound heterozygous mutation in the NUP133 gene on chromosome 1q42.

Associated genes (1):
- Nup133 (nucleoporin 133): implicated via orthology, IEA based on NUP133 (Hsa)

Identifier: DOID:0080393
Synonyms: NPHS18
Parent terms: is a autosomal recessive disease; is a familial nephrotic syndrome
